Organism: Homo sapiens
Source: miEAA, miRTarBase mature

microRNAs (9):
- hsa-miR-93-5p
- hsa-miR-20a-5p
- hsa-miR-19b-3p
- hsa-miR-34c-5p
- hsa-miR-1323
- hsa-miR-17-5p
- hsa-miR-106b-5p
- hsa-miR-371a-5p
- hsa-miR-24-3p

microRNA set: PTENP1
